complement component C5a signaling pathway
Sus scrofa, Gene Ontology annotations

A G protein-coupled receptor signaling pathway initiated by a C5a component of the complement pathway binding to a complement receptor, and ending with regulation of a downstream cellular process. C5a is a peptide derived from the C5 complement factor.

Identifier: GO:0038178
Synonyms: complement component C5a-induced signaling pathway
Parent terms: is a complement receptor mediated signaling pathway; is a G protein-coupled receptor signaling pathway
Aspect: biological process
Evidence codes: IEA electronic annotation

Genes annotated directly (2):
- C5AR2 (complement C5a receptor 2): involved in, IEA
- C5AR1 (complement C5a receptor 1): involved in, IEA
